Relations of Homo sapiens RGS2 in MSigDB transcription factor motif sets, through Pathway Commons

RGS2 has its expression controlled by BACH1; BACH2; JUN; MYB; NFE2L2.